transcription initiation at RNA polymerase II promoter
Candida albicans SC5314, Gene Ontology annotations

A transcription initiation process that takes place at a RNA polymerase II gene promoter. Messenger RNAs (mRNA) genes, as well as some non-coding RNAs, are transcribed by RNA polymerase II.

Identifier: GO:0006367
Synonyms: transcription initiation from Pol II promoter; transcription initiation from RNA polymerase II promoter
Parent terms: is a DNA-templated transcription initiation; part of transcription by RNA polymerase II
Child terms with annotated genes: transcriptional start site selection at RNA polymerase II promoter (2); transcription initiation-coupled chromatin remodeling (3); RNA polymerase II preinitiation complex assembly (12)
Aspect: biological process
Evidence codes: IBA biological aspect of ancestor; IEA electronic annotation; IGI genetic interaction

Genes annotated directly (1):
- TBP1 (TATA-binding protein): acts upstream of or within, IGI with SGD:S000000950 PMID:9537374; IEA

Genes annotated directly: acts upstream of or within, IEA | involved in, IBA (4):
- CAALFM_C110120CA (transcription factor TFIIE subunit)
- CAALFM_C101590CA (DNA-directed RNA polymerase II subunit RPB2)
- TFA1 (transcription factor TFIIE subunit)
- KIN28

Genes annotated directly: acts upstream of or within, IEA (12):
MED19 CAALFM_C202500WA CAALFM_CR05560WA CAALFM_C303930WA CAALFM_C201490CA RPB11 TAF60 CAALFM_C112820CA RPO21 CAALFM_C404120CA SUA71 CAALFM_C403040WA

Genes annotated directly: involved in, IBA (13):
- CAALFM_CR04450CA (chromatin modification protein)
- CAALFM_C210680WA (uncharacterized protein)
- CAALFM_C200220CA (transcription factor IIF subunit)
- RPB4 (DNA-directed RNA polymerase II subunit)
- CAALFM_C600640CA (TFIIH/NER complex subunit)
- TSM1 (Tsm1p)
- CAALFM_C101820CA (TFIIH complex kinase subunit)
- CAALFM_CR02970CA (TFIIH/NER complex ATPase/helicase subunit)
- TAF4 (Taf4p)
- TFG1 (transcription factor IIF subunit)
- RPB7 (DNA-directed RNA polymerase II subunit)
- CAALFM_C207200WA (DNA-directed RNA polymerase II core subunit)
- TAF10

Further genes annotated to more specific terms (11):
- TOA2 (transcription initiation factor IIA subunit gamma)
- TAF12L
- TAF19 (Taf19p)
- NCB2 (negative cofactor 2 transcription regulator complex subunit)
- SUA72 (Sua72p)
- TAF145 (Taf145p)
- GCN5 (histone acetyltransferase)
- CAALFM_C103360WA (chromatin-remodeling ATPase)
- TAF12
- CAALFM_C504640CA (uncharacterized protein)
- CAALFM_C503830CA (chromatin modification protein)
